TNXB (Homo sapiens): relations recorded in MSigDB transcription factor motif sets

TNXB has its expression controlled by ATF4; BACH1; BACH2; ESRRA; FOXO4; GATA1; GATA3; HNF1A; JUN; LEF1; MAZ; MTF1; MYC; NF1; NFE2; NFE2L2; PAX4; PPARA; TFCP2.